Organism: Rattus norvegicus
Source: miEAA, miRWalk GO mature

microRNAs (3):
rno-miR-125a-5p, rno-miR-125a-3p, rno-miR-455-5p

microRNA set: GO0005319 lipid transporter activity
